ISL1 (ISL LIM homeobox 1)
Homo sapiens, ChEA3, Enrichr query co-occurrence library

Content: the 300 genes that most often appear with the factor in gene lists submitted for enrichment analysis

Co-occurring genes (298):
MEIS1, MEIS2, SOX11, NR2F2, GATA3, STMN2, EGR1, FOS, SFRP1, CACNA1A, EBF1, SOX9, ID2, RGS2, PITX2, NR2F1, IGFBP5, PTP4A3, ID3, PAX6, TAC1, EFNB2, BHLHE40, IGFBP3, INSM1,
RUNX1T1, DLK1, LPAR1, TBX3, CXCL10, SLIT2, WNT5A, BCL11A, EYA1, NR4A2, AURKB, NEUROD1, JUN, ID4, NCOA3, SCG2, RGS4, SOX2, OSER1, BMP2, ID1, MAFB, PROX1, DACH1, CCN2,
FOXA1, NEFM, CDH11, ELAVL2, ONECUT2, BMP4, ETV1, SIX1, CDH2, MEF2C, FZD9, COL3A1, DUSP6, LEF1, POLR2D, CDKN1A, KLF4, DDR2, PXDN, IRX3, CXCR4, PCDH7, TINAGL1, DLX5, VCAN,
FOXC1, TNC, CADPS2, FLRT3, DKK1, DLEC1, POU4F1, CPE, VIM, ZIC1, DPYSL3, ALDH1A1, TFAP2A, IGFBP2, RARB, SNAP25, THBS1, CCN1, PEG10, FST, ROBO2, TWIST1, CCND2, PENK, SEMA3A,
SPOCK1, SERPINB8, BDNF, NPTX2, SOX4, NEFL, PLPPR3, CHGB, SGK1, TGFB2, CITED2, LRIG1, EPHA4, SCG5, CADPS, EPHA3, DPYSL2, CHGA, BMP7, HEY1, SERPINE2, NFIB, ROBO1, DLX2, LIMCH1,
ALCAM, ESRRG, CADM1, NRXN1, CXCL12, EBF3, FLRT2, FBN2, JAG1, GFRA1, FN1, MAP1B, PCDHB16, EFNA5, EPHA7, BASP1, HOOK2, BTG2, EGR2, ARID4A, CELSR1, HOOK1, KCNMA1, FOXG1, SYT1,
ZFHX3, PCSK1, SIX3, RXRG, GNG4, SLITRK6, DUSP12, INA, PLK2, SFRP2, BAMBI, PTGS2, FOXA2, PARM1, CYP1B1, AKAP12, CCND1, SNAI2, NNAT, PCDH17, EBF2, CXXC1, ATF3, MEST, SMIM29,
MECOM, RELN, COL1A2, LGALSL, ZEB2, RPRM, NFIA, BCL11B, PRDM1, COL1A1, MSX2, PRRX1, NPNT, ELAVL4, CRMP1, GPX3, SHOX2, KLF5, SYT13, NRN1, KIT, KCTD12, SULF1, KIF5C, DLX1,
GAS1, PCP4, GATD3, DCN, MSX1, PTPRN2, CPA4, CXXC4, ALDH1A2, EYA4, SHISA2, SEMA6A, RND3, ETS1, KLF6, FGF9, ACTA2, LHX2, ADM, NRP1, COBL, FOXQ1, DNER, SALL1, OLFM1,
PDGFRA, GJA1, SLC6A2, DDC, NTRK2, KDR, KHDRBS3, TCF7L2, PBX1, ZFHX4, CELF4, COL11A1, TXNIP, TFAP2C, SULF2, CRABP1, MARCKS, AUTS2, FGFR2, FOXP2, RTN1, GHR, ATP1B1, PTN, ADAMTS1,
TFAP2B, UCHL1, ITM2C, NELL2, SGCG, SEMA6D, SST, PBX3, MRTFA, KCNJ2, TIMP3, ASCL1, SOCS2, EGLN3, TGFBI, PCDH8, GAD1, FRZB, PKIA, CAV1, GADD45G, GAP43, IGF2, UBA2, DDIT4,
GATA6, HHAT, PTPRD, CAMK2N1, NCAM1, MYB, ENPP2, SATB1, ADRA2A, CDKN1C, FGFR1, SIX2, TTR, CHD6, FOXD1, EFEMP1, PITX1, ADCYAP1, POU3F2, PPARGC1A, CHEK2, IRX2, CNTN1
